Organism: Homo sapiens
Source: miEAA, NPInter mature

microRNAs (17):
- hsa-miR-570-3p
- hsa-miR-590-3p
- hsa-miR-216a-3p
- hsa-miR-32-3p
- hsa-miR-543
- hsa-miR-22-3p
- hsa-miR-136-3p
- hsa-miR-1285-3p
- hsa-miR-607
- hsa-miR-548c-3p
- hsa-miR-130b-3p
- hsa-miR-3137
- hsa-miR-3143
- hsa-miR-221-3p
- hsa-miR-495-3p
- hsa-miR-151a-3p
- hsa-miR-486-3p

microRNA set: MAF
